# type B pancreatic cell proliferation

Organism: Macaca mulatta
Source: Gene Ontology annotations
Aspect: biological process
Evidence codes: IEA electronic annotation; ISS sequence or structural similarity

The multiplication or reproduction of pancreatic B cells, resulting in the expansion of an pancreatic B cell population. Pancreatic B cell are cells of the pancreas that secrete insulin.

Genes annotated directly (3):
- BGLAP (bone gamma-carboxyglutamate protein): involved in, ISS
- CCN3 (cellular communication network factor 3): involved in, IEA
- SERPINB1 (serpin family B member 1): involved in, IEA

Identifier: GO:0044342
Synonyms: pancreatic B cell proliferation; pancreatic beta cell proliferation
Parent terms: is a epithelial cell proliferation
